GO term: oxidative phosphorylation
Species: Rattus norvegicus
Database: Gene Ontology annotations
Description: The phosphorylation of ADP to ATP that accompanies the oxidation of a metabolite through the operation of the respiratory chain. Oxidation of compounds establishes a proton gradient across the membrane, providing the energy for ATP synthesis.
Identifier: GO:0006119
Synonyms: respiratory-chain phosphorylation
Parent terms: is a aerobic respiration
Child terms with annotated genes: aerobic electron transport chain (75); ATP synthesis coupled electron transport (83); proton motive force-driven mitochondrial ATP synthesis (20)
Aspect: biological process
Evidence codes: IBA biological aspect of ancestor; IEA electronic annotation; IEP expression pattern; ISO sequence orthology

Genes annotated directly (4):
- Cox7a2 (cytochrome c oxidase subunit 7A2): involved in, IBA; IEA
- C9h2orf69 (similar to human chromosome 2 open reading frame 69): involved in, IEA; ISO
- Cox7a1 (cytochrome c oxidase subunit 7A1): involved in, IBA; ISO
- Ak2 (adenylate kinase 2): involved in, IEP PMID:18423391

Genes annotated directly: acts upstream of or within, ISO (5):
Bcl2l13, Fxn, Msh2, Ndufs4, Selenon

Genes annotated directly: involved in, IEA (20):
Cox4i1 Cox4i2 Cox5a Cox5b Cox6a1 Cox6a2 Cox6b1 Cox6b2 Cox6c Cox7b Cox7b2 Cox7c Cox7cl1 Cox8a Cox8b Cox8c ENSRNOG00000066702 ENSRNOG00000069425 LOC100361008 mt-Co1

Further genes annotated to more specific terms (84):
- Atp5f1a (ATP synthase F1 subunit alpha)
- Atp5f1b (ATP synthase F1 subunit beta)
- Atp5f1c (ATP synthase F1 subunit gamma)
- Atp5f1d (ATP synthase F1 subunit delta)
- Atp5f1e (ATP synthase F1 subunit epsilon)
- Atp5me (ATP synthase membrane subunit e)
- Atp5mf (ATP synthase membrane subunit f)
- Atp5mg (ATP synthase membrane subunit G)
- Atp5pb (ATP synthase peripheral stalk-membrane subunit b)
- Atp5pd (ATP synthase peripheral stalk subunit d)
- Atp5pf (ATP synthase peripheral stalk subunit F6)
- Atp5po (ATP synthase peripheral stalk subunit OSCP)
- Bdnf (brain-derived neurotrophic factor)
- Bid (BH3 interacting domain death agonist)
- Coq7 (coenzyme Q7, hydroxylase)
- Coq9 (coenzyme Q9)
- Cox7a2l (cytochrome c oxidase subunit 7A2 like)
- Cyc1 (cytochrome c-1)
- Cycs (cytochrome c, somatic)
- Cycsl2 (cytochrome c, somatic like 2)
- Cyct (cytochrome c, testis)
- Dguok (deoxyguanosine kinase)
- Dld (dihydrolipoamide dehydrogenase)
- ENSRNOG00000062467
- ENSRNOG00000070267
- LOC120093241 (ubiquinol-cytochrome-c reductase complex assembly factor 3-like)
- LOC120097699 (cytochrome b-c1 complex subunit 10-like)
- Mims2 (mitochondrial inner membrane scaffold 2)
- Mir451a (microRNA 451a)
- mt-Atp6 (ATP synthase 6, mitochondrial)
- mt-Atp8 (ATP synthase 8, mitochondrial)
- mt-Co2 (cytochrome c oxidase II, mitochondrial)
- mt-Co3 (cytochrome c oxidase III, mitochondrial)
- mt-Cytb (cytochrome b, mitochondrial)
- mt-Nd1 (NADH dehydrogenase 1, mitochondrial)
- mt-Nd2 (NADH dehydrogenase 2, mitochondrial)
- mt-Nd3 (NADH dehydrogenase 3, mitochondrial)
- mt-Nd4 (NADH dehydrogenase 4, mitochondrial)
- mt-Nd4l (NADH dehdrogenase 4L, mitochondrial)
- mt-Nd5 (NADH dehydrogenase 5, mitochondrial)
- mt-Nd6 (NADH dehydrogenase 6, mitochondrial)
- Mtch2 (mitochondrial carrier 2)
- Ndufa10 (NADH:ubiquinone oxidoreductase subunit A10)
- Ndufa10l1 (NADH dehydrogenase (ubiquinone) 1 alpha subcomplex 10-like 1)
- Ndufa11 (NADH:ubiquinone oxidoreductase subunit A11)
- Ndufa12 (NADH:ubiquinone oxidoreductase subunit A12)
- Ndufa7 (NADH:ubiquinone oxidoreductase subunit A7)
- Ndufa8 (NADH:ubiquinone oxidoreductase subunit A8)
- Ndufb3 (NADH:ubiquinone oxidoreductase subunit B3)
- Ndufb3l1 (NADH:ubiquinone oxidoreductase subunit B3 like 1)
- Ndufb3l3 (NADH:ubiquinone oxidoreductase subunit B3 like 3)
- Ndufb6 (NADH:ubiquinone oxidoreductase subunit B6)
- Ndufb8 (NADH:ubiquinone oxidoreductase subunit B8)
- Ndufb9 (NADH:ubiquinone oxidoreductase subunit B9)
- Ndufc2 (NADH:ubiquinone oxidoreductase subunit C2)
- Ndufs1 (NADH:ubiquinone oxidoreductase core subunit S1)
- Ndufs2 (NADH:ubiquinone oxidoreductase core subunit S2)
- Ndufs3 (NADH:ubiquinone oxidoreductase core subunit S3)
- Ndufs6 (NADH:ubiquinone oxidoreductase subunit S6)
- Ndufs7 (NADH:ubiquinone oxidoreductase core subunit S7)
- Ndufs8 (NADH:ubiquinone oxidoreductase core subunit S8)
- Ndufv1 (NADH:ubiquinone oxidoreductase core subunit V1)
- Ndufv2 (NADH:ubiquinone oxidoreductase core subunit V2)
- Ndufv3 (NADH:ubiquinone oxidoreductase subunit V3)
- Sdha (succinate dehydrogenase complex flavoprotein subunit A)
- Sdhaf2 (succinate dehydrogenase complex assembly factor 2)
- Sdhb (succinate dehydrogenase complex iron sulfur subunit B)
- Sdhc (succinate dehydrogenase complex subunit C)
- Sdhd (succinate dehydrogenase complex subunit D)
- Slc25a51 (solute carrier family 25, member 51)
- Slc25a51l1 (solute carrier family 25, member 51 like 1)
- Slc25a52 (solute carrier family 25, member 52)
- Snca (synuclein alpha)
- Stoml2 (stomatin like 2)
- Uqcc3 (ubiquinol-cytochrome c reductase complex assembly factor 3)
- Uqcr10 (ubiquinol-cytochrome c reductase, complex III subunit X)
- Uqcr11 (ubiquinol-cytochrome c reductase, complex III subunit XI)
- Uqcr11l1 (ubiquinol-cytochrome c reductase, complex III subunit XI like 1)
- Uqcrb (ubiquinol-cytochrome c reductase binding protein)
- Uqcrbl1 (ubiquinol-cytochrome c reductase binding protein like 1)
- Uqcrc1 (ubiquinol-cytochrome c reductase core protein 1)
- Uqcrfs1 (ubiquinol-cytochrome c reductase, Rieske iron-sulfur polypeptide 1)
- Uqcrh (ubiquinol-cytochrome c reductase hinge protein)
- Uqcrq (ubiquinol-cytochrome c reductase, complex III subunit VII)
